# AC004980.7

Organism: Homo sapiens
Source: miEAA, NPInter mature

microRNAs (7):
hsa-miR-320b, hsa-miR-320d, hsa-miR-4429, hsa-miR-582-3p, hsa-miR-3129-5p, hsa-miR-144-3p, hsa-miR-320c
